Organism: Rattus norvegicus
Source: Gene Ontology annotations
Aspect: biological process
Evidence codes: ISO sequence orthology

Genes annotated directly (1):
- Ttn (titin): acts upstream of or within, ISO

GO term: forward locomotion
Anterior movement of an organism, following the direction of the head of the animal.
Identifier: GO:0043056
Parent terms: is a directional locomotion
